GO term: lactate transport
Species: Gallus gallus
Database: Gene Ontology annotations
Description: The directed movement of lactate into, out of or within a cell, or between cells, by means of some agent such as a transporter or pore. Lactate is 2-hydroxypropanoate, CH3-CHOH-COOH; L(+)-lactate is formed by anaerobic glycolysis in animal tissues, and DL-lactate is found in sour milk, molasses and certain fruit juices.
Identifier: GO:0015727
Parent terms: is a monocarboxylic acid transport; is a organic hydroxy compound transport
Child terms with annotated genes: lactate transmembrane transport (5)
Aspect: biological process
Evidence codes: IEA electronic annotation

Genes annotated directly (1):
- SLC5A8 (solute carrier family 5 member 8): involved in, IEA

Further genes annotated to more specific terms (4):
A0A8V0ZSH6, SLC16A3, SLC16A7, SLC5A12
